Organism: Homo sapiens
Source: Harmonizome dataset HMDB Metabolites of Enzymes
Set type: metabolite
Association: protein-metabolite associations by manual literature curation
Measurement: association by literature curation

Genes (34):
APOA1, APOA4, APOA5, APOB, APOC3, APOE, CD36, CEL, CES1, CETP, CPT1A, CPT1B, CPT2, DGAT1, DGAT2, LIPA, LIPC, LIPE, LIPF, LIPG, LPL, MGLL, MOGAT1, MOGAT2, MOGAT3,
MTTP, P4HB, PLB1, PNLIP, PNLIPRP1, PNLIPRP2, PNPLA3, PNPLA4, SLC27A1

Gene set: TG(22:1(13Z)/24:1(15Z)/22:5(7Z,10Z,13Z,16Z,19Z))
Link: http://www.hmdb.ca/metabolites/HMDB51660
